# NEK4 (NIMA related kinase 4)

Organism: Homo sapiens
Source: KEA3, PIPs library
Content: binding partners predicted by PIPs

Interacting proteins (5):
- ZAP70 (zeta chain of T cell receptor associated protein kinase 70)
- LCP2 (lymphocyte cytosolic protein 2)
- SH2D2A (SH2 domain containing 2A)
- SYK (spleen associated tyrosine kinase)
- SH2D1A (SH2 domain containing 1A)
